# Negative elongation factor complex members (NELF)

Organism: Homo sapiens
Source: HGNC gene groups

References: PMID:12612062.

Members (4):
NELFA, NELFB, NELFCD, NELFE

Identifier: HGNC group 1944
